Compound: GW275616X
Species: Homo sapiens
Database: Probes & Drugs

Targets (11):
- CDC42BPG (CDC42 binding protein kinase gamma): inhibitor; biochemical pActivity 5.92
- PRKAG1 (protein kinase AMP-activated non-catalytic subunit gamma 1): inhibitor; biochemical pActivity 5.77
- DCTPP1 (dCTP pyrophosphatase 1): inhibitor; biochemical pActivity 5.8
- NTRK1 (neurotrophic receptor tyrosine kinase 1): biochemical pActivity 7.2
- MYLK3 (myosin light chain kinase 3): inhibitor; biochemical pActivity 6.86
- IRAK4 (interleukin 1 receptor associated kinase 4): inhibitor; biochemical pActivity 5.67
- ATM (ATM serine/threonine kinase): inhibitor; biochemical pActivity 6.53
- PIM2 (Pim-2 proto-oncogene, serine/threonine kinase): inhibitor; biochemical pActivity 5.7
- DDR2 (discoidin domain receptor tyrosine kinase 2): inhibitor; biochemical pActivity 5.69
- FLT3 (fms related receptor tyrosine kinase 3): inhibitor; biochemical pActivity 5.78
- TNIK (TRAF2 and NCK interacting kinase): inhibitor; biochemical pActivity 5.84
